# AC099850.1

Organism: Homo sapiens
Source: miEAA, NPInter mature

microRNAs (2):
hsa-miR-106a-3p, hsa-miR-6835-3p
